exaggerated body bends
Caenorhabditis elegans, WormBase phenotype annotations

The maximum ventral and dorsal flex of the animal is greater than that observed for control animals.

Identifier: WBPhenotype:0000664
Parent terms: is a body bend variant

Genes whose perturbation gives this phenotype (18):
- unc-117: (allele) WB:WBVar00144749
- unc-70 (Spectrin beta chain): (allele) WBPaper00044891
- mab-27: (allele) WB:WBVar00248939
- vha-12 (V-type proton ATPase subunit B 1): (allele) WBPaper00040818
- gpb-2 (Guanine nucleotide-binding protein subunit beta-2): (allele) WB:WBVar00000031
- rax-3: (allele) WBPaper00027335
- dyc-1 (Dystrophin-like protein 1): (allele) WBPaper00031344
- mcm-4 (DNA replication licensing factor mcm-4): (allele) WB:WBVar00144022
- ldb-1 (LIM domain-binding protein 1;LIM interaction domain-containing protein): (RNAi) WBPaper00004360
- unc-17 (Vesicular acetylcholine transporter unc-17): (allele) WB:WBVar00142970; (allele) WB:WBVar00143559
- unc-25 (Glutamate decarboxylase;Glutamate decarboxylase 1): (allele) WB:WBVar00143000
- tln-1 (FERM domain-containing protein;I/LWEQ domain-containing protein;Talin central domain-containing protein): (allele) WB:WBVar00143069
- goa-1 (Guanine nucleotide-binding protein G(o) subunit alpha): (allele) WBPaper00062031
- tba-9 (Tubulin alpha chain): (allele) WBPaper00036195
- lin-23 (F-box domain-containing protein;F-box/WD repeat-containing protein lin-23): (allele) WB:WBVar00144071
- unc-77 (Sodium leak channel NALCN): (allele) WB:WBVar00143348
- dys-1 (Dystrophin;Dystrophin-1): (allele) WBPaper00003549
- dyb-1 (Dystrobrevin-1): (allele) WBPaper00003549
